L-amino acid efflux transmembrane transporter activity
Caenorhabditis elegans, Gene Ontology annotations

Enables the transfer of an L-amino acid from the inside of the cell to the outside of the cell across a membrane.

Identifier: GO:0034639
Synonyms: L-amino acid efflux permease activity; L-amino acid export transporter activity
Parent terms: is a L-amino acid transmembrane transporter activity; is a efflux transmembrane transporter activity
Aspect: molecular function
Evidence codes: IC inferred by curator

Genes annotated directly (1):
- ctns-1 (Cystinosin homolog): enables, IC PMID:22822152
